Organism: Mus musculus
Source: miEAA, GO Annotations indirect mature

microRNAs (2):
- mmu-miR-30e-5p
- mmu-miR-324-3p

microRNA set: actin nucleation (GO:0045010)
